Organism: Mus musculus
Source: miEAA, GO Annotations indirect mature

microRNAs (33):
mmu-miR-1195, mmu-miR-546, mmu-miR-19b-3p, mmu-miR-488-3p, mmu-miR-706, mmu-miR-206-3p, mmu-miR-136-5p, mmu-miR-27a-3p, mmu-miR-27b-3p, mmu-miR-339-5p, mmu-miR-181a-5p, mmu-miR-301b-3p, mmu-miR-149-5p, mmu-miR-3074-2-3p, mmu-miR-24-3p, mmu-miR-541-5p, mmu-miR-3089-5p, mmu-miR-10a-5p, mmu-miR-7b-5p, mmu-miR-431-5p, mmu-miR-1199-5p, mmu-miR-1a-3p, mmu-miR-10b-5p, mmu-miR-324-3p, mmu-miR-694,
mmu-miR-673-5p, mmu-miR-34b-5p, mmu-miR-425-5p, mmu-miR-297a-5p, mmu-miR-3065-5p, mmu-miR-129-5p, mmu-miR-9-5p, mmu-miR-669e-5p

microRNA set: volume-sensitive chloride channel activity (GO:0072320)
